microRNA set: peroxisome organization (GO:0007031)
Species: Homo sapiens
Database: miEAA, GO Annotations indirect mature

microRNAs (338):
hsa-miR-6811-3p, hsa-miR-8083, hsa-miR-4639-3p, hsa-miR-501-3p, hsa-miR-135a-5p, hsa-miR-4661-5p, hsa-miR-548h-5p, hsa-miR-1-3p, hsa-miR-193b-3p, hsa-miR-548ae-5p, hsa-miR-1182, hsa-miR-548c-5p, hsa-miR-20b-3p, hsa-miR-4494, hsa-miR-3675-3p, hsa-miR-6880-5p, hsa-miR-186-5p, hsa-miR-214-5p, hsa-miR-6832-3p, hsa-miR-619-5p, hsa-miR-548ba, hsa-miR-411-5p, hsa-miR-3065-5p, hsa-miR-548y, hsa-miR-3672,
hsa-miR-2467-3p, hsa-miR-4667-5p, hsa-miR-24-3p, hsa-miR-548s, hsa-miR-4758-3p, hsa-miR-4286, hsa-miR-1910-3p, hsa-miR-320a-3p, hsa-miR-98-5p, hsa-miR-1208, hsa-miR-4301, hsa-miR-3612, hsa-miR-6728-5p, hsa-miR-1304-3p, hsa-miR-548o-5p, hsa-miR-30a-3p, hsa-miR-3125, hsa-miR-202-3p, hsa-miR-1305, hsa-miR-1183, hsa-miR-5190, hsa-miR-615-3p, hsa-miR-5189-5p, hsa-miR-30c-2-3p, hsa-miR-376b-5p,
hsa-miR-196a-3p, hsa-miR-5787, hsa-miR-1236-3p, hsa-miR-4758-5p, hsa-miR-6804-3p, hsa-miR-196a-5p, hsa-miR-1321, hsa-miR-188-3p, hsa-miR-4500, hsa-miR-6727-3p, hsa-miR-520h, hsa-let-7g-5p, hsa-miR-6499-3p, hsa-miR-3681-5p, hsa-miR-4524a-3p, hsa-miR-6867-5p, hsa-miR-5094, hsa-miR-15a-5p, hsa-miR-15b-3p, hsa-miR-6872-3p, hsa-miR-548d-5p, hsa-miR-455-3p, hsa-miR-4756-5p, hsa-miR-5089-5p, hsa-miR-15b-5p,
hsa-miR-4458, hsa-miR-155-5p, hsa-miR-30e-3p, hsa-miR-6844, hsa-miR-3160-5p, hsa-miR-6849-3p, hsa-miR-324-3p, hsa-miR-6885-3p, hsa-miR-5693, hsa-miR-1267, hsa-miR-4430, hsa-miR-664a-5p, hsa-miR-769-5p, hsa-miR-335-3p, hsa-miR-548au-5p, hsa-miR-141-3p, hsa-let-7f-5p, hsa-let-7c-5p, hsa-miR-937-3p, hsa-miR-6833-3p, hsa-miR-21-5p, hsa-miR-7114-3p, hsa-miR-1252-5p, hsa-miR-5003-3p, hsa-miR-3156-3p,
hsa-miR-5699-5p, hsa-miR-4514, hsa-miR-574-5p, hsa-miR-4505, hsa-miR-3609, hsa-miR-611, hsa-let-7b-5p, hsa-miR-1180-5p, hsa-let-7e-5p, hsa-miR-375-3p, hsa-miR-548ab, hsa-miR-548m, hsa-miR-6734-3p, hsa-miR-26b-5p, hsa-miR-186-3p, hsa-miR-4475, hsa-miR-4318, hsa-miR-548ai, hsa-miR-570-5p, hsa-miR-6840-3p, hsa-miR-6794-3p, hsa-miR-484, hsa-miR-548b-5p, hsa-miR-1303, hsa-miR-150-5p,
hsa-miR-6864-3p, hsa-miR-548bb-5p, hsa-miR-3692-5p, hsa-miR-4699-3p, hsa-miR-4427, hsa-miR-1261, hsa-miR-548ak, hsa-miR-3131, hsa-miR-1915-3p, hsa-miR-96-5p, hsa-miR-6849-5p, hsa-miR-381-5p, hsa-miR-8060, hsa-miR-744-3p, hsa-miR-135b-5p, hsa-miR-605-5p, hsa-miR-552-5p, hsa-miR-6516-5p, hsa-miR-5692a, hsa-miR-548av-3p, hsa-miR-4536-5p, hsa-let-7a-5p, hsa-miR-3614-5p, hsa-miR-4786-5p, hsa-miR-301b-3p,
hsa-miR-4800-5p, hsa-miR-330-3p, hsa-miR-4668-5p, hsa-miR-130b-3p, hsa-let-7d-5p, hsa-miR-3159, hsa-miR-5590-3p, hsa-miR-508-5p, hsa-miR-5589-5p, hsa-miR-4680-3p, hsa-miR-377-5p, hsa-miR-4762-3p, hsa-miR-376c-5p, hsa-miR-5007-5p, hsa-miR-548j-5p, hsa-miR-6086, hsa-miR-6823-3p, hsa-miR-3135b, hsa-miR-665, hsa-miR-656-3p, hsa-miR-4735-5p, hsa-miR-3190-5p, hsa-miR-190a-3p, hsa-miR-450b-3p, hsa-miR-4524b-3p,
hsa-miR-30a-5p, hsa-miR-4731-5p, hsa-miR-124-3p, hsa-miR-499b-5p, hsa-miR-301a-3p, hsa-miR-8074, hsa-miR-6502-3p, hsa-miR-627-3p, hsa-miR-8089, hsa-miR-22-3p, hsa-miR-335-5p, hsa-miR-3667-3p, hsa-miR-6514-3p, hsa-miR-454-3p, hsa-miR-221-3p, hsa-miR-7855-5p, hsa-miR-494-3p, hsa-miR-520g-3p, hsa-miR-16-5p, hsa-miR-548n, hsa-miR-6831-5p, hsa-miR-6747-3p, hsa-miR-4745-5p, hsa-miR-147a, hsa-miR-223-5p,
hsa-miR-6513-5p, hsa-miR-500a-3p, hsa-miR-130a-3p, hsa-miR-6860, hsa-miR-4794, hsa-miR-3145-5p, hsa-miR-6077, hsa-miR-302c-5p, hsa-miR-4423-5p, hsa-miR-661, hsa-miR-4775, hsa-miR-4759, hsa-miR-6072, hsa-miR-939-3p, hsa-miR-6506-5p, hsa-miR-1287-5p, hsa-miR-3187-5p, hsa-miR-4695-5p, hsa-miR-6776-5p, hsa-miR-8055, hsa-miR-889-5p, hsa-miR-3117-3p, hsa-miR-766-5p, hsa-miR-610, hsa-miR-3927-3p,
hsa-miR-3116, hsa-let-7i-5p, hsa-miR-200a-3p, hsa-miR-590-3p, hsa-miR-1292-3p, hsa-miR-30d-3p, hsa-miR-548as-5p, hsa-miR-6891-3p, hsa-miR-6515-3p, hsa-miR-4797-5p, hsa-miR-548am-5p, hsa-miR-4703-3p, hsa-miR-379-5p, hsa-miR-6511a-5p, hsa-miR-548ad-5p, hsa-miR-559, hsa-miR-622, hsa-miR-3529-5p, hsa-miR-6892-5p, hsa-miR-195-5p, hsa-miR-505-5p, hsa-miR-4659b-3p, hsa-miR-3166, hsa-miR-149-5p, hsa-miR-493-3p,
hsa-miR-4330, hsa-miR-4739, hsa-miR-7114-5p, hsa-miR-1827, hsa-miR-548aq-5p, hsa-miR-548a-5p, hsa-miR-4267, hsa-miR-5010-3p, hsa-miR-7106-3p, hsa-miR-576-5p, hsa-miR-4276, hsa-miR-502-3p, hsa-miR-548ag, hsa-miR-6859-5p, hsa-miR-548w, hsa-miR-512-5p, hsa-miR-4496, hsa-miR-4724-5p, hsa-miR-4320, hsa-miR-6764-5p, hsa-miR-3138, hsa-miR-6847-3p, hsa-miR-650, hsa-miR-23a-3p, hsa-miR-3916,
hsa-miR-4257, hsa-miR-7113-3p, hsa-miR-4671-3p, hsa-miR-6741-5p, hsa-miR-7106-5p, hsa-miR-5187-3p, hsa-miR-4261, hsa-miR-6887-3p, hsa-miR-4692, hsa-miR-4768-5p, hsa-miR-548ar-5p, hsa-miR-129-5p, hsa-miR-6787-3p, hsa-miR-4710, hsa-miR-3664-5p, hsa-miR-6501-5p, hsa-miR-1257, hsa-miR-6809-3p, hsa-miR-1294, hsa-miR-143-5p, hsa-miR-769-3p, hsa-miR-3926, hsa-miR-548ah-5p, hsa-miR-4481, hsa-miR-142-5p,
hsa-miR-1238-5p, hsa-miR-548i, hsa-miR-6818-5p, hsa-miR-4662a-5p, hsa-miR-5708, hsa-miR-3189-5p, hsa-miR-548ap-5p, hsa-miR-367-5p, hsa-miR-4520-3p, hsa-miR-31-5p, hsa-miR-4750-3p, hsa-miR-4684-5p, hsa-miR-4295, hsa-miR-4753-3p, hsa-miR-6752-3p, hsa-miR-4722-3p, hsa-miR-3666, hsa-miR-4284, hsa-miR-4263, hsa-miR-4293, hsa-miR-5586-5p, hsa-miR-548ay-5p, hsa-miR-6842-3p, hsa-miR-548c-3p, hsa-miR-4700-5p,
hsa-miR-1207-3p, hsa-miR-3157-5p, hsa-miR-541-5p, hsa-miR-3074-5p, hsa-miR-1285-3p, hsa-miR-3169, hsa-miR-4659a-3p, hsa-miR-6800-3p, hsa-miR-612, hsa-miR-1913, hsa-miR-3652, hsa-miR-548g-3p, hsa-miR-340-5p
